RXRA
Mus musculus, Enrichr library JASPAR PWM Mouse 2025

Set type: genes with a predicted binding motif of a transcription factor near the promoter
Resource: https://jaspar.elixir.no/

Genes (2498):
Gna12, Hrnr, OR10G2, Tgm1, Ddx11, Ermard, Creb1, Nudt22, Bex4, Arhgef5, Bckdk, Actl7b, Atp6v0a1, Vwa3b, Kidins220, Fam81b, Alox15, OR5H15, Hectd2, Nsun6, OR1A2, Potefam1, Gsdmc, OR5T2, CEACAM21,
Bzw1, Mfge8, Fcgrt, Kcnf1, Postn, Ecm1, Myo18b, Sowahd, Rnf182, Mrpl30, Topaz1, Tnxb, Slc17a2, Klk6, Smim44, Otud5, Dcaf12l2, Usp47, Efcab6, Kank4, Lrrc4, Prxl2b, Sharpin, Mageb2, OR4C6,
ZNF688, Romo1, Rab11fip1, Fbxw5, Ttf2, Optc, Letm1, Katnip, Nhej1, Pabpc6, Nlrc5, Ankrd37, Prpf18, Abhd12, Adgrg3, Eif2ak1, Gemin7, Rabl6, Dctn3, Acadm, Artn, Mcm10, Mmgt1, Eef1a2, Acot13,
Nppc, Sirpb1a, Cd209a, Recql, Fndc4, Trappc8, Map7d1, Skic2, Camta2, Abcb11, Prss27, Rbm41, Cyp4b1, Rasgrp1, Paqr3, Ear3, Slc6a1, Patl1, Nr1i3, Itih5, Dhdds, Clpp, Srgap1, Ffar4, SERPINB3,
Tslp, Slc25a17, Rsph4a, Abhd8, Cntnap4, Rad54b, Lhfpl3, Ung, Treml4, Arhgap26, Nps, Pkhd1, Ptprcap, Prmt7, Efcc1, Ahcyl1, Slpi, Map6d1, Il24, Slc39a13, Capsl, Cul4a, Rsl1d1, Ddi2, Asgr1,
Polrmt, Cnbd2, Spag1, Cdh26, Cmc4, Cep295nl, Wnt10b, Zcchc8, Tlr6, Trafd1, Rpl32, Eny2, Rps23, Sox6, Rfc4, Brms1l, Erc2, Tmem102, Stx18, Krt7, Ubqln3, Pla2g4e, Prss41, Pcdhga9, Eif3l,
Adad2, Tac4, Scnn1b, Slurp1, Pcsk1, Phgdh, Rpl35a, Ndufaf3, Cdx1, Ece1, Ccr1, Parvb, Mboat7, Sapcd2, Nudt16, CLEC18C, Spaca7, Or51q1, Or51e1, Dapk3, Pank2, Kctd8, Mta1, Hgd, Cdca7l,
Maf1, Krt33a, Fam167a, Enthd1, ZNF429, Ehmt2, Ppp2r2d, Dpp7, TAS2R13, OR7E24, Epn3, Vps16, Oscp1, L3mbtl4, Pip4p2, Scg2, Dytn, Ufm1, Gsdma, Fabp9, Pex39, Ifna7, Dapk2, Tsr1, Ube2e2,
Pou6f1, Thoc5, Pla2g3, Sdr39u1, Ncbp3, Qsox1, Dnah5, ZNF77, Gpsm3, Cyp24a1, Acox1, Cib1, Ap3m1, Ppp1r27, Sspn, Gpr143, Doc2a, Cd8a, Cimip2c, Pgap1, Psd3, Hpdl, Rbm25, Mylk4, Srr,
Cwc27, KRT6C, Sofu1, Tm4sf20, Slc10a5, Atp6v1a, Ppil6, Sirt2, Cplx4, Phf8, Syngap1, Soat2, Krtap11-1, Cdip1, Ddx6, Cdkn1c, Smim35, Etfa, KRTAP4-12, Fndc1, Dedd, Cmtm5, Micall2, Dusp28, Ncoa4,
Mrgprd, Csrp1, Phox2a, Itm2c, Nmrk2, Armh1, Actr2, Ampd3, Atp5f1e, Or2c1, Atp5mj, Cebpzos, Pcdha9, Pip4k2c, Plppr3, Timm50, Ppy, Midn, C1rl, Lipf, Zfp385a, Mylpf, Pde12, Kcnj1, Dnaja2,
Dhx57, Wdr74, Rab39a, Col6a3, Bin1, Pwp1, Capn3, Prr18, Cst3, Fam222b, Nol8, Ugt1a6a, Hal, Rtl6, Casp6, Muc13, Slc38a3, Golga4, Atp11b, Cyp8b1, Aifm2, ZNF420, Ppp1r14d, Chchd6, Izumo1r,
Ocel1, H4C15, Stk16, Urod, ZNF438, Ccdc188, Fam178b, Dnajc22, OR8G5, Cachd1, SLC22A9, Rnf43, Sqstm1, Btg2, Ccdc78, Calcb, Asic3, Ipo13, Magea10, Dnajc18, Commd3, Cenpi, Prdx5, Ca5a, Tmem141,
Lkaaear1, Gdf2, Mpp3, Crh, Fchsd1, Nme8, Galnt6, Hus1, Bcl7b, Znfx1, Slc28a2, Olfml2a, KRTAP10-11, Fpr2, Stmn3, Iars1, Aldh3b2, Hgs, Cxcl3, Acot9, Or5k3, Or51b6, Spam1, Mrpl16, Glb1l3,
Itih3, Cmc2, Mapk1ip1l, Scaf4, Map4k5, Rgl3, ZNF7, Troap, Cep41, Proser3, Slc6a3, Sema6d, Ctdspl2, Cby3, Prdm14, CYP4F8, Xbp1, Dlx4, Avil, Or5v1, ISOC2, Leprot, Btbd3, C4a, Gpnmb,
Scamp5, Ldb2, Ldlrad3, Mmp28, Hkdc1, Gnai2, Naa15, Kdf1, Prr33, Isx, OR5A2, Cabcoco1, S100g, Tubal3, Sbk1, Amotl2, Cep112, OR7G1, Leng1, Fgd6, Gas6, Or3a1, Ush1g, Cntln, Senp7,
Gnai1, Dhx29, Apoa1, Trim55, Mul1, Lrrc58, Cyb561, Atp1a4, Or5m11, Hspa4l, Upp1, Idi2, Gtf3c2, Ap5s1, Xkr8, Cfap36, Serping1, GUCA1ANB-GUCA1A, Nhp2, Hesx1, Calcoco2, Cox5b, Dnah12, Fgd1, Commd6,
Spop, Tmem268, Trim47, Tmem82, Sema4g, Rb1, Krabd3, Trappc12, Tbc1d2b, Pnpla2, Trpv5, Wdr73, Zbtb48, Spata45, Npdc1, Dpep2nb, Ctsb, OR51T1, Slc4a10, Apol6, Gprin2, Myoz1, Ribc2, Gpr25, Ccni,
Tpd52l2, Hs1bp3, Srrm3, Ddx49, Alkbh7, Sema4f, Gzmb, Dynlt3, Golt1a, Emx1, Cpsf4l, Mybpc3, Sec14l2, Lrrc69, Synj1, Nlrp4e, Dido1, Fn3krp, Glyctk, Adprh, Eps8l2, SUPT20HL2, Surf4, Glrx, Slc2a6,
Nup133, Styk1, Gstm1, Gnrhr, Dnmt1, Rpl23a, Tff1, Map3k2, Spink1, Qprt, Jph4, LY6S, Srp72, Rfwd3, Slc23a1, Awat1, Klrc1, Cemip2, Sfswap, Dpm1, Bpi, Stk38, Tmem219, Oit3, Sack1h,
Nanp, Itga6, Pcdhga4, Tlr5, Mib2, Acr, Xpnpep1, Trabd, Tmem8b, Thnsl1, Ccdc146, REG1A, Lyl1, Krtap4-1, Clcn2, Adat3, Lrrc3c, Or5as1, Ddah2, Styx, Casr, Foxl2, Eps8l3, Duoxa2, Stambpl1,
Bpnt2, Omd, Cs, Tnfrsf12a, Syt7, Atp6v1e2, Cgnl1, Phf14, Pou3f4, Mrgprx1, Glt6d1, Ctla4, Zmat5, Fabp12, Pcif1, Kcnab1, Wfdc11, Atp5mc3, Hspa12b, C1s1, Sh2b2, Hpcal1, PPP1R2B, Guca1b, Prdx3,
Kiss1, Or2w3, Epg5, Rcn1, Rcan1, Spns1, Clec2l, Aldh7a1, Adad1, Pmpcb, Map2k5, Npl, Saxo2, Rcvrn, Cd37, Ap4m1, Frmd8, Pigm, Sipa1l2, Tmem273, Fmr1, Yrdc, Mgat5b, Ddx18, Limk1, Capn8,
Plekhs1, Timm9, Leng8, Tmem198, Nvl, Asphd2, Mdm4, Kcna1, Cbx7, Arhgap19, Pom121l2, Smg1, Arl16, Rbm15, Lamc3, Gadl1, Mocs3, Or4f6, Alpk3, Pkp3, Atp2c1, Nt5c, Ints11, Il13ra1, Dhcr24,
Scarb1, Yipf6, Hacl2, Morc1, Gfy, Mad1l1, Tsen34, Zkscan6, Dnaja4, Shf, Syce3, TCL1B, Pax6, Gabbr2, Retn, Ildr1, Meikin, Suclg1, Spmap1, Mapk4, Pdzd8, ZNF780A, Or4f17, Evi5l, OR5M1,
Mprip, Pkn1, Fam151b, Gatb, Aldh6a1, Slc5a11, Trpv3, Slc25a45, Agtr2, Or6b3, Or5b3, LOC107987479, Slc3a1, Ralyl, Rps9, Or5d3, Aldh1a1, Mterf1a, Comtd1, Nlrp6, Dhcr7, Slc4a9, Layn, Mospd3, Samd15,
Sycp2l, Spata2, Ascc3, Fzd2, Matcap2, Nsg2, F5, Ctsd, Ackr1, Calu, Shbg, Mllt6, Tgif2, Sult2a1, Pim3, Crb2, Haus1, Suox, Unc13d, Ppp1r10, Rasef, Fam76a, Mymx, Zmpste24, SSX4B,
Klk1, Slc35g2, Gramd4, Chrna5, Slc35b2, Rora, Ldlrad4, SERPINA3, Mcoln3, Sass6, Gapdhs, P2rx7, Epha2, Trex2, Maged1, Chmp7, Pcdhb4, Tars2, Abracl, Unc119, Hspb8, Rmc1, Klhl6, Chdh, Zpbp2,
Ndst3, Dennd6b, Trpt1, Cdc5l, Or10ad1, Senp1, Jph2, Uqcr10, Plpp7, Smox, Or52b4, Ndufs6, Shisa2, Bsdc1, Tspan4, Psmg3, Sez6l2, Pfkfb4, Hspa1l, Rdh16, Ffar2, Trim23, Eid3, Kynu, Kxd1,
Myorg, Gpr161, Cep72, Sytl3, Safb, Ercc5, Nfatc4, Miox, Ercc6, Bco2, Nme1, SERPINA1, Rnf17, Alx3, Dtd1, Samm50, Mylk2, DEFB124, Pnkd, Nkpd1, Cnga2, Clec2d, Phka1, Opn4, Cacna2d4,
Il22, Ankrd40cl, Mrpl11, Gipr, Septin12, Nmur2, Gabpa, Efl1, Zfp69, Ifnl2, Clcf1, Ankrd2, OR4C46, Ambn, LILRB5, Kcnj16, Lce1m, Grk3, Acad10, Sema6a, Cox4i2, Prps1l1, Thrb, LOC102724652, Fpgs,
Slc40a1, Ruvbl2, Taf1b, Nuf2, Spg21, Utp15, Stkld1, Slc13a3, Diras2, Hbq1a, Eva1c, Wscd1, Slc37a1, Alad, Sec23a, Tlr4, Ndufab1, Pnma8b, FRG2C, Gpr137c, Ngrn, Efna4, Casc3, Srsf4, Ubac2,
SLCO1B1, Padi3, Arhgdia, Cpne1, Cdc34, Ntn5, Dhps, Nagk, Serpina1f, Olig1, Agap2, Or1b1, Ing4, Atp2a1, Krtap7-1, Or51d1, Hdac3, Igfbp4, Hck, Thap3, Zbtb41, Pagr1a, Smim9, Tnip1, Bax,
Coil, Ndufa2, Ebf4, Tmem145, Has3, Clec12b, Lysmd1, Lin37, Kl, Nudcd2, Unc93a, ZNF845, Supt16, Stk4, Muc5ac, Zxdc, FCGR2C, Acot1, Tfdp2, Gli1, Nucb1, Pdia3, Fgf23, Atp13a2, Trmt11,
Mrpl41, Rsrc2, Slc12a6, Slc16a8, Etv2, Slc2a8, Noxa1, Nptn, Ndufa10, Stx6, Ccr8, Skp1, Or10a2, Slc36a3, Stat5a, Polr2h, Il2ra, Il1rl1, OR51V1, Acox2, Eif5a2, Nanos3, Traf4, Hnrnpc, Canx,
Pkmyt1, Yes1, Ppib, Scap, Tsen2, Adgrf5, Slc66a3, Mansc4, Tex36, Tmcc1, Clk3, Sf3b6, Ctsg, Bpifb4, Ppp1r12b, Scfd2, Fscn2, Pip5kl1, Phactr3, Dock4, Arrdc4, Spink13, Vezt, Spocd1, OR2T5,
Mbd4, Etf1, Cope, Kcnd1, Psmd9, Tle5, Msl3l2, Abhd16b, Tpcn2, Chrnb4, Tmprss9, Helz, Dennd2d, Mlxipl, Pikfyve, Ccdc148, Art5, Zfp784, Foxs1, Aamp, Cldn7, Slc26a5, Arid5a, Plp1, Farsa,
Zbtb11, Fign, Gng11, Or4b1, Wfdc9, Ppm1n, Vstm4, Ggt6, Prss2, Rpl10l, Rplp2, Rps7, H2ac21, Arhgap5, Cacna2d2, Aadacl4, Klhl13, Mat2a, CES2, Pcmtd1, Prkcsh, Matn4, Depp1, Ppp4r3c1, Smim45,
Fahd2a, Ddx56, Pdcl2, Card14, Zfp3, Pum1, Herc2, Prmt1, Usp35, Slit3, Snip1, Rplp1, Bcl7a, Madcam1, Mov10, Lrrc27, Dnajc12, Tfec, Hlf, Epas1, Mtch2, OR7A17, Nccrp1, Tpgs1, Eif1ax, Cks1b,
Lamtor5, Cel, Tprg1, Thap1, Trim56, Or5m9, Mettl13, Nxph2, Hsd17b1, Ehmt1, Eif4e1b, Mtx3, Tesc, Cdc37, Lgals12, Daam1, Pcdha3, Usp49, Plin4, Dnmt3b, Serpinb9, Ccdc93, Selenow, SERPINB1, Naif1,
Mapk8ip3, Usp7, Saxo3, Osgin1, Trim16, Mycl, Kpna1, Plb1, Cetn1, Rnf125, Cfhr1, Bcap29, Ndufb11, Bpifc, Hspb6, Rhod, Rpl27a, Tktl1, ERVFRD-1, P2ry10, Fam43a, Vta1, Zfpm1, Sos1, Cntf,
Cul4b, OR12D3, Map3k21, Rnf148, Lcn6, C1qtnf6, Or52b6, Gtpbp2, Mrps30, Zyg11b, Fgd2, Tnfrsf13c, Rab43, Lzic, Alyref, Tbc1d17, CTAG1B, Smim22, Kcnh6, Jmjd1c, Zan, Zfp512, Map7, Stip1, Gal3st3,
Nudt2, Bmf, Sh3bp1, Srrt, Pvr, Pomgnt1, Chrm5, Cdh23, Inf2, Zfp382, Gtpbp3, Rdh11, Ifit1bl2, DDTL, Idh3b, Col2a1, Dffa, Grb7, Gpr162, Spmip2, Pnpo, Pax4, Nnt, Sh3pxd2a, Adm,
Cst8, Klk10, Kcne2, Sycp1, Nlrp1a, H2BW1, Or6c1, Gmnn, Defa6, Acot7, Larp1, Tbx4, OR8H3, Rps6kb2, Polr2k, Cyp1a2, Hmgcl, Ces1g, Nrip2, Rbp1, Cox7b2, Pus3, TP53TG5, Nipsnap3a, Ramac,
Mbd3l1, Pgpep1l, Spink4, ZNF558, Mecp2, Tspan32, Cfap157, Emb, PWWP4, DEFB136, Palm3, Pcnx4, Ctxn2, Lelp1, Il1rn, Wnt3, C5ar1, Nemf, Sting1, Pccb, Havcr1, Vrk1, Rad17, Trim66, Depdc7,
Adamts16, Panx1, Cntrl, Copa, Ccdc74a, Psd2, Lpar1, Cep57l1, Ccdc38, Spmip10, Ucn, Rtp3, Megf6, Hr, Arpc2, Gpr50, Kif3c, Masp2, Ssr2, Nhlrc2, Acsm1, Fam240b, Trim54, Plin3, Cabp2,
Cdh19, Afg1l, Sar1b, Pm20d1, Lyst, VN1R4, Serpina9, Trip6, Tektip1, Mbd6, Vil1, Kctd11, CYP4F2, Rbbp7, Snx17, Ccdc28b, KRTAP4-5, Smarca1, LOC112694756, Zbtb43, Hoxb5, KIAA1958, Cd2ap, Adat2, Tyms,
Oxa1l, Slc16a4, Aqp11, Zmiz2, Kifap3, Lsm8, Pcsk4, Slc37a4, Ceacam20, Klhl10, Cptp, Sox8, Ugt1a7c, Baiap3, Cd1d1, Lgals4, Cyth3, Galr3, Zfp12, Flii, Edem3, Nostrin, FAM9B, Cox7a2, H2ab2,
Cd300lf, Mef2c, Or9i1, Nutm1, Cd244a, E4f1, Arsk, Rp1l1, Or6c76, Ten1, Pgls, Slc35a3, Bag3, Kcnv1, Mcrip2, C2cd4c, Brd3, Haus7, Kiss1r, Tlcd5, Cpne4, Abhd2, Prkca, Tcaf2, Prdm13,
Glyat, Ndufaf1, Rnf7, Ca9, Rab42, Pxmp4, Fcrla, Cdan1, Or56b1, Rnf225, Obp2b, Mrpl36, Spast, Sema4b, Ncr1, Icam2, Nme3, Ppp1r21, Ube2z, Tnfrsf11a, Saxo1, Adam11, Nphp4, Gtf3c1, Avpi1,
Mrpl37, Tfcp2l1, Rsbn1l, Krt84, Prkag1, Galnt11, Ccndbp1, Slc27a1, Ccdc62, Dlst, Zfp280c, Lmbr1, Kmt5a, FAM209B, Npy1r, Tmem139, Ttc39a, H2bc13, Tmem92, Sp140, Prss56, Arhgap44, Gmppa, Hoxb3, Zfr,
Zfp277, DYNLT2, Myoz3, Ankdd1a, Abcg1, Mars2, FPGT-TNNI3K, Stra8, Fam228a, Rnf19a, Rtl8c, Psors1c2, Hsd17b8, Tnfrsf4, Pabpc1l2b, Abcb6, Sec31b, Neu2, Pfkfb1, Rnf208, Thoc7, Clec3a, Zfp414, Cimip1, Catip,
Btnl2, Apoc4, CTAGE9, Pnoc, AQP12B, Dtnbp1, Tcn2, Ccdc182, Cbfa2t2, Apoc3, Prodh2, Rxfp4, Nucks1, Lctl, Slc25a3, Jak3, Shroom1, Pglyrp1, Inpp5d, Ddc, Mall, Adamts13, Lrrc56, Tcp1, Exosc2,
Ncam2, C1ql4, Btbd2, Sh3yl1, C1ra, Pdcd1, Ldhd, Npc2, Serpinb6a, Tnfrsf1a, Ankfn1, Pole, Ace, Slc39a2, Sec24c, Kifc1, Krt82, Gpr31, Tmem185b, Lsp1, LOC102724560, Lipn, Sgk3, Pdpk1, C1qtnf3,
Arl2, Slc12a5, Prss37, Coprs, Acap2, Acaa1a, Sectm1b, Tmem238, Cdh17, Mthfd2l, Ndufb10, Kif24, Padi6, ZNF444, Tpra1, P2ry4, Rassf4, Ndufa6, Slc30a4, Spaca3, Sgpp2, Klk15, Grep1, Vipr2, Sstr5,
Mfap1a, Rai14, Msantd5, Gpr141, C1d, Sec24a, Bsn, CMTM2, Arhgap36, Birc7, Xrcc3, Nfkbid, Cxcr4, Mrps35, Rspo4, Ddx27, Ltv1, Bpifa1, Slc7a6os, Upk3b, Otos, Otc, Ankrd65, Dpys, Col9a2,
Nisch, Col8a1, Or5d18, Nelfe, Cdo1, Tm2d3, Prom2, Stmnd1, Ppp3ca, Arhgef38, Ttll8, Or4c12, Dnal4, Cables2, Or2h1, KHDC1L, Ppp2r5d, Sox30, Akt1s1, Col6a5, Mfn2, N4bp3, Lsr, Ky, Lypd8,
Ahcy, Tpx2, Sgms2, Rnf183, Zfp691, Tnrc6a, Mettl16, Tpm3, Cyfip2, Bhmt, Fbf1, Arhgap1, Galp, Txndc12, Txnl1, Ube2e1, Cebpb, CYP3A5, Cyb5r2, Myo7a, Srp54a, Slc67a2, Npr2, Actmap, Cep135,
CLEC4C, Rab25, Ada, Saa4, Cib4, Sdc3, Anxa3, Uroc1, Rnf8, Get4, Rpgrip1, Sco2, Cenpn, Atad2b, Cd209b, Extl1, Fmr1nb, Ints10, Msantd4, Dusp12, Prlhr, Mboat2, Timp3, Sfta2, Arl8a,
Asb6, Wwp2, Zfp462, Gna11, Ppp2ca, P3r3urf, Gga2, Acot6, Patz1, Ndrg3, St8sia1, Nmnat1, Dus3l, Agpat4, Actl6b, Psmd11, Dpp3, Lrif1, Fkbp5, Atl3, Rock2, F12, Ceacam16, Azin2, Atp5pf,
Tbc1d23, Zp3, Cox6a2, Rrp9, Shox2, Tmem170, Slc17a3, Hadh, Acrv1, Kif19a, Nhlh1, Gpcpd1, OR10H2, Mageb6-ps, Ank1, Sp8, Pttg1, Rab1b, Entpd8, Ddx25, Pnpt1, SLC60A2, Hibadh, Cfap141, Immp1l,
Pyroxd1, Inpp5j, SLCO1A2, Trim21, Rassf9, Tmem259, Iqcc, Nudt14, Trim5, Rimoc1, Cyb5r3, Gria1, Pgap6, Spata7, Tle2, Kif20b, Htra4, Atp1a2, CCL23, Igsf9, Aqp4, Mydgf, Slc16a12, Aldh1b1, Smarcd1,
Tex30, Havcr2, Scamp4, Jam2, Akap9, Tmem176b, Trpc3, Ndufb8, Rab27a, Cdca2, Dnaaf6, Taf6l, Hsd17b11, Cirop, Ankrd33b, FAM236B, Ube2q1, Snx32, Def8, Brdt, OR8K5, Creb3l1, Slc4a4, Dnajb4, Cops2,
Golt1b, Plekhn1, Dtx3, Rbm42, Snx4, Rell2, Or5an1, Ddias, Niban1, Bmper, Pck2, Trim43b, KRTAP4-3, Gspt1, Nhlrc1, Rasl10a, OR4C45, Catsper2, FTL, Tpst1, Vps35l, Myl2, Tubgcp5, Pnma8c, Shtn1,
Rab3gap1, Spdef, Fam237b, Tbl1x, Tubgcp6, Pi4k2a, Nxph4, Dclre1a, Ccl27a, ALPP, Mvp, Rnf167, Gpr55, Ankdd1b, Arhgap15, Mea1, Sdhb, Cers1, Gstk1, Nxf1, Apoc1, Ergic1, Lactbl1, Cideb, Psen1,
Crocc, Lysmd4, Scpppq1, Tmbim1, Banp, Atp5f1a, Echs1, Tomm40, C1galt1c1, Tlr3, OR4X2, Scn1a, Akr1b10, Zyg11a, Blvra, Shisal2a, Wfikkn1, Nudt19, Fam98a, Tuba1c, Tgfbr2, Scube2, Ampd2, Tex38, Plin5,
Faim, TNFAIP8L2-SCNM1, Zfp106, Clec4f, Dpp9, Fignl2, Col6a1, ZNF34, Prdm1, Cnot8, Tmem74b, Or8d1, Emp1, Gstm2, Pde4c, Serpina7, Spon2, Clps, Mdn1, Zfp579, Palm, C1ql3, Dnase2a, Hsd3b1, Scand1,
Abhd14b, Grhpr, Nat8, Rsrp1, Duox2, Eea1, Ap5z1, Nr2e1, Rnf44, Pdzd7, Tbc1d15, Cd300c, Atg10, Spef2, Efcab3, Helz2, Cyp19a1, Exosc7, Rtl9, Snrpa1, Slc17a9, H3Y2, Eif4e3, Drc10, Necab3,
Kirrel3, Lrat, Fbxo34, Sbds, Tfpi2, DEFB4B, Lrch1, Tmem178b, Rpl18a, Hspe1, Dpep3, Csta1, Mtarc1, Nfkbil1, Rab29, Nr0b1, Cfb, Vsig10l2, Exog, Ddr1, Proc, Caprin1, Slc9a2, Armc5, Mpzl2,
Kctd20, Atp2c2, Mlst8, Zdhhc3, Spred3, Myo1e, Clcnka, SIAH1, Ccdc120, Ciz1, Nudt11, Or5al1, Odad2, Mex3d, Jpt2, Sbk2, Fbxo30, Grin2d, Trh, KIR2DL4, VN1R5, Lrit1, Or4c15, Mmp13, Tlk2,
Tesmin, Rnf222, Hexim1, Accs, Fbxo39, DNAH7, Syt15, Lsmem1, Tldc2, Fkbp11, Oxct2a, Rhbg, PRR23B, Igfn1, Ccdc134, Nynrin, Zfp641, Dok7, Atxn7, Hcfc1r1, Slc48a1, Slc41a1, Adck5, Rwdd3, Rbfox3,
Sts, Rffl, H6pd, Tbl2, Zfp36, Pcca, E2f7, R3hdm4, Sh2d7, Polr1d, Or10q1, Dysf, Smyd5, Prpf38b, CIST1, Ptprk, Plxnd1, Bcl11b, Rictor, Dmrt3, CES3, Lrfn3, Clspn, Tm2d1, Ninj1,
Or56b2, Adgrg6, Mtpn, Dpf2, Dmtf1, Catsper4, Kcng3, Hpx, Slc22a17, Or2a14, Zdhhc6, Ip6k1, Or52a5, Sap18, Agbl2, Pla2g5, Tbxa2r, Sstr4, Fgg, FCGR1A, Or2y1, Ramp2, Nell1, Dnajc13, Eif4g3,
Aqp7, Psmg4, Slc7a8, Decr1, Hipk4, Slc47a1, Lrmda, Htra3, Rnf26, Plg, Prr35, Chpf, Tma16, Pkn2, Borcs5, Pgp, Ms4a10, Ang, Pcsk5, Fbxw20, Mapk8ip1, Shcbp1l, Atp6v1d, Fzr1, OR56B4,
Spata31h1, Cystm1, Taf7l, Fam174c, Pnpla8, Apol7a, Pdcd11, Asb15, Trim46, Ldaf1, Arhgef11, Wnk2, Eci2, Smg6, Safb2, Mfsd12, Hhipl1, Zeb1, Slc25a34, Stc1, Dpyd, Gpx6, Vmac, Cd59a, Cbr1,
Naalad2, Rassf6, Gabrr2, Grm1, Fabp3, Dppa4, Acvr2b, Pofut3, OR5K4, Slc22a3, Glrx3, Rpl4, Atoh1, Fosl1, Odf1, Aasdhppt, Edn2, H2al3, Rab26, Raet1e, B3gnt3, Sh2d1b1, Tex19.1, Tmt1a, Ndrg4,
Lrrc55, Desi2, Ccl8, Gda, Slc25a16, Zfat, UGT1A3, Orm2, Tktl2, Mterf2, Aspg, Cxcr2, Ptdss2, Nt5c3b, Areg, TAS2R14, Sycp3, Slc5a7, Aspn, GTF2H2C, Ahnak, Musk, Sowahb, Pxdn, Psmb11, PRAMEF7,
Ifi211, Trappc6b, Ppp1r3b, Spock3, Ddx28, Foxd1, Actrt2, Chia1, Naa50, Ciroz, Lck, Adh7, Sbsn, Bola1, Eno1, Sftpb, Taf9, Dock5, Smc1b, Egfl6, Ppef1, Ajuba, Or8d2, Pabir2, Gstp1,
Ffar1, Irag1, Siral2, Rasgef1c, Ap1g1, Spsb2, OR5AC2, Tmem53, Clpb, Scd1, Per3, Tmem134, Usp48, Kcnq3, Arl10, Trip10, Kdelr1, Rfc5, Pdgfra, Cplane2, Iqcg, Klc4, Txn2, Haao, Ldhb,
Gbp6, Chst10, CYP21A2, Sppl2a, Esrrg, Mif4gd, Klrb1, Nckap1l, Taok3, Tank, Rnase12, Pcdhb5, Milr1, Bex2, Gfap, Or2ag2, Kncn, Dkk4, Lmtk2, Naa40, Zfp1, Gpsm1, Ccdc42, Dntt, Dpep2,
Hmmr, Prnp, Tmem225, Dusp18, Myh13, Pate3, Krtap3-3, Azin1, E2f2, Bik, Aspdh, Sri, Plp2, Ppp1r9b, Kdelr2, Cd93, Mxi1, Ccdc82, Il10ra, Wfdc5, Cep120, Sctr, Rbpms2, L1td1, Hs3st4,
Lin9, Ambp, Fbxo27, Pcsk7, Rptn, OR4A16, Opn5, Ksr1, Adgra2, Atg9b, Rimklb, Fbxl5, Hsf4, Cnn3, Ugt3a2, Sesn1, Chpf2, Syndig1l, Med26, Gdpgp1, SPIN2B, Gde1, Aebp1, Carns1, Mkrn1,
Btbd18, Prr12, Foxq1, Gkn1, Tmem39a, Aard, Mrps18b, Dusp15, Smco2, Cdk2ap2, Lrrtm3, Gen1, Ms4a3, Cdipt, Uhrf1, Syce2, Rpf2, F7, Nme6, Mkln1, Mnmip1, Ntrk1, Lrrc38, Crygn, Coro1b,
OR2AK2, Nup155, Slc5a9, Perp, Gast, Or10a3, Ly6l, Cela3a, Ptpn6, Wdr54, Pex11g, Nodal, Hes7, Slc6a20b, Bard1, Igsf23, RHOXF1, SLFN12L, Thsd7a, Rnf114, Efnb1, Cand1, Pxmp2, Ltbp3, Ces4a,
Vnn1, Phka2, Rhbdl1, Tmem120b, Ankra2, Gbp4, Ndufs8, S100b, Ctnnd1, OR14A2, Cse1l, Kansl3, S100a9, Mucl3, Oga, Zfp260, Kat2b, Pla2g1b, Fermt1, Lhfpl6, Mad2l1bp, Cfap95, TRIM22, Fxyd1, OR14C36,
Cd163, Prpsap2, Scly, Celf5, Trim42, Grk2, Prr5, Tinagl1, Gcfc2, Xtbd1, Tmx4, ZNF561, Helb, H2ap, SPATA31F1, Osbpl1a, Tbc1d22a, Top1mt, Prl, Enkur, CLDN34, Rnaseh1, Cnot9, Aim2, Creb3l3,
Grk1, Fam135a, Zup1, Rorc, Ppox, Sec14l3, Zfp512b, Lrrc2, Lpar5, Acp4, Uchl3, Gpr6, Samd4, Nudcd1, Ube2s, Filip1l, Sox14, Gpr83, Acads, Map3k6, Atp6v1f, Kctd21, Mrps10, Lnx1, Tctn1,
Slc22a12, Hps6, Slk, Zdhhc9, Msmb, Ndel1, Fbxo40, Slc45a3, Dnmt3l, Sgcd, Ak1, Pcid2, Tmem208, Pcyt2, Hmg20b, Fam193a, Ergic3, Bnc1, Aurkaip1, Il36g, Or2at4, Nck2, Ninl, Paqr7, Heyl,
Kcnj4, Itch, Prdx4, Or4k15, Mtx2, Cep350, Adgrf3, Dguok, Nlrp9b, Sytl4, Mc2r, Ube4a, Pax8, Runx3, Chrne, Saxo5, Fsd1, Hmbs, Strip2, Fam107a, Mpeg1, Nek2, Isca2, Pex10, Cd200r1,
Dohh, CLCA4, Gpr85, Cyp4v3, Tmod4, Slc45a1, Mcm7, Gabrd, Senp2, G6pc1, Blcap, Msto1, Psrc1, Il7r, Tmem86a, Arhgef7, Ttc27, TAS2R4, Ifngr2, Tdg, Eif3g, Cwc22, Sys1, Trp53i13, Cdhr5,
Slc25a10, Rhof, Tnfaip8l2, CT45A10, Mcoln2, Inhbe, Lin52, Sct, Cybrd1, Glod5, Selenbp1, BUB1B-PAK6, Clcn6, Spryd7, Srp9, Tfpi, Ubqlnl, Atp5mk, Ahcyl2, Ckap2l, TRIM6-TRIM34, Ablim1, OR5P2, Nudt12, Gltpd2,
Fitm2, Ccdc178, Il17f, Ltf, Cdc6, Agpat1, Fibp, Apba2, Fam221b, Errfi1, Wdr81, Slc6a11, ZNF724, Nacad, Jarid2, Ch25h, Plekhb2, Rgs8, Chka, Bclaf1, Sec14l5, Spata17, Zfp239, Cib3, Spcs3,
Btbd6, Rrad, Cfap298, Glb1l, Nras, Lnpk, Dlc1, Slc30a6, MS4A6A, Skic3, Etv6, Phax, Fam3b, Eif2b4, Rpusd1, Dnajc21, Dpagt1, Glipr1l2, Uso1, CYP2A7, Fmn1, Cpsf3, Bbs4, Camta1, Tagap,
Tmprss13, Nxph3, Tbc1d10b, Tcf7l2, Cxxc1, Or1n1, Pmis2, Hspa8, Chchd2, Xrcc5, Myod1, Gdf7, Prcp, Mx1, Ccdc97, Tirap, Idua, Spint4, Foxh1, Plscr1, Rundc3a, Cdh24, LY75-CD302, Shc1, Tssk4,
Zfp740, Tacr2, Pprc1, B4galt5, Kcna4, Rab7, Or10x1, Oas1b, Clec4a2, Ywhab, Shisa4, Lhx4, Spaar, Tmem252, Zbtb8a, Dbx1, Fmo4, Mgat4b, Ttll2, Ap2s1, RIMBP3C, Nfs1, Smim30, Kazald1, Map10,
REG1B, Stard8, Agpat5, Sphk2, Cadps2, Tnnc1, Snrpa, Mrpl23, Dynlt4, Hyal2, Ep400, ZNF721, Gcsh, Rap1gap2, Ago1, TSSK1B, Bcl2a1a, Tex48, Napsa, Pes1, Rcc1l, Dmac1, Lrrc25, Kntc1, Eme1,
Sh2d2a, Tmem217, Slc38a1, Itsn1, Cfap276, Dcst2, Msn, Pou5f1, Zc3h10, Spock2, Fgf6, Plk2, Med12, Supv3l1, Hrk, Dnai2, Xdh, Mras, Pam16, Fer1l5, Cdc42ep2, Cdadc1, Sft2d1, Rgs6, Fgfr1,
Crisp3, Prkrip1, INS, Tecr, Btbd16, Fam170b, OR10AG1, Zscan22, Nwd1, Tstd1, Aspm, Rpl34, Chrna2, Vtcn1, Rapsn, Gpr180, Fxr1, Cartpt, Fzd10, Chst4, Frrs1, Aen, HLA-DMB, Rpl22, Slc25a13,
Atat1, Slc39a5, Or8k3, ZNF469, Eno3, Gsdme, Hexa, Adarb1, Prlr, Uqcc5, Usp24, Spa17, Sult1b1, Capn9, Reps2, Irf7, Gpx3, Ccnd3, Cdk2ap1, Ndufa5, Ccdc15, Nin, Amz2, Snap25, Rab9,
Xpr1, Chrm1, Tgfbr1, Klf1, Trappc10, Ypel4, Cd180, Pld6, Esrp2, Cntn4, Retnlb, Cstb, Serpinb5, Etfbkmt, Slc4a5, Rassf3, Mcm3ap, ZNF791, Lif, Lifr
